Organism: Homo sapiens
Source: Probes & Drugs

Targets (8):
- ALDH1A1 (aldehyde dehydrogenase 1 family member A1): biochemical pActivity 4.6
- FFP: biochemical pActivity 4.6
- HPGD (15-hydroxyprostaglandin dehydrogenase): biochemical pActivity 4.6
- HSD17B10 (hydroxysteroid 17-beta dehydrogenase 10): biochemical pActivity 4.45
- KDM4E (lysine demethylase 4E): biochemical pActivity 4.55
- LMNA (lamin A/C): biochemical pActivity 4.9
- NPSR1 (neuropeptide S receptor 1): biochemical pActivity 8.1
- TGR: biochemical pActivity 4.55

Compound: WAY-659677
